Organism: Caenorhabditis elegans
Source: WormEnrichr library GO Molecular Function AutoRIF
Set type: genes linked to the term through PubMed papers that mention both

Genes (42):
- ace-1 (Acetylcholinesterase 1)
- ace-2 (Carboxylic ester hydrolase)
- alfa-1 (ALS/FTD Associated gene homolog)
- apx-1 (Anterior pharynx in excess protein 1;Delta-like protein;EGF-like domain-containing protein)
- cbs-2 (Putative cystathionine beta-synthase cbs-2)
- ced-9 (Apoptosis regulator ced-9)
- chup-1 (Cholesterol uptake protein 1)
- ctl-3 (Catalase)
- daf-15 (Raptor N-terminal CASPase-like domain-containing protein)
- daf-16 (Forkhead box protein O)
- dop-3 (Dopamine receptor 3)
- dop-4 (Dopamine receptor 4)
- egl-19 (Voltage-dependent L-type calcium channel subunit alpha)
- gld-1 (Female germline-specific tumor suppressor gld-1)
- grk-2 (G protein-coupled receptor kinase 2)
- inx-6 (Innexin-6)
- ipp-5 (inositol-polyphosphate 5-phosphatase;putative type I inositol 1,4,5-trisphosphate 5-phosphatase)
- lag-2 (Protein lag-2)
- let-60 (Ras protein let-60)
- lev-8 (AcetylCholine Receptor)
- lin-12 (lin-12/Notch intracellular domain)
- mai-1 (ATPase inhibitor mai-1, mitochondrial)
- mai-2 (ATPase inhibitor mai-2, mitochondrial)
- mrp-1 (ABC-type glutathione-S-conjugate transporter)
- nca-2 (Ion transport domain-containing protein)
- npp-11 (Nsp1_C domain-containing protein)
- ocr-4 (Ion transport domain-containing protein)
- pgp-1 (Multidrug resistance protein pgp-1)
- pgp-13 (P-GlycoProtein related)
- pgp-9 (P-GlycoProtein related)
- pmk-1 (Mitogen-activated protein kinase pmk-1)
- rol-6 (Cuticle collagen rol-6)
- sid-1 (Systemic RNA interference defective protein 1)
- skn-1 (BZIP domain-containing protein;Protein skinhead-1)
- twk-7 (TWiK family of potassium channels protein 7)
- unc-2 (Voltage-dependent calcium channel type A subunit alpha-1)
- unc-29 (Acetylcholine receptor subunit beta-type unc-29)
- unc-3 (Transcription factor unc-3)
- unc-38 (Acetylcholine receptor subunit alpha-type unc-38)
- unc-50 (Protein unc-50)
- unc-63 (Acetylcholine receptor subunit alpha-type unc-63)
- unc-77 (Sodium leak channel NALCN)

Set: protein transporter activity (GO:0008565)
